Phenotype: otic placode formation
Species: Danio rerio
Database: ZFIN single-gene phenotypes, by affected structure or process
Description: The initial developmental process that will lead to the formation of the vertebrate inner ear. The otic placode forms as a thickening of the head ectoderm adjacent to the developing hindbrain.
Identifier: GO:0043049
Parent terms: is a ectodermal placode formation; part of otic vesicle formation
Aspect: biological process

Genes whose perturbation gives this phenotype (2):
- mib1 (MIB E3 ubiquitin protein ligase 1): (increased process quality) mib1<ta52b/ta52b> ZDB-PUB-990105-2
- fgf8a (fibroblast growth factor 8a): (process quality) fgf8a<ti282a/ti282a> ZDB-PUB-101029-1
